Organism: Gallus gallus
Source: Gene Ontology annotations
Aspect: biological process
Evidence codes: IEA electronic annotation

Genes annotated directly (1):
- USP16 (ubiquitin specific peptidase 16): involved in, IEA

GO term: positive regulation of ribosome biogenesis
Any process that increases the rate, frequency or extent of ribosome biogenesis. Ribosome biogenesis is the cellular process that results in the biosynthesis of constituent macromolecules, assembly, and arrangement of constituent parts of ribosome subunits.
Identifier: GO:0090070
Parent terms: is a positive regulation of cellular component biogenesis; is a regulation of ribosome biogenesis
Regulates: positively regulates ribosome biogenesis
